Organism: Homo sapiens
Source: GTRD 20.06 (part 6 of 7)
Method: at least one ChIP-seq meta-cluster of the factor in the promoter, -1000 to +100 bp from the transcription start site

Bound genes, continued:
VDR, USP20, SRF, SETMAR, ENSG00000259943, TAF12, ENSG00000255530, TMEM38A, AC011998.3, ADAMTSL4, RNF138, PHYKPL, SIRT2, NSMCE2, AC022146.2, ACTL6B, ENSG00000276141, DHTKD1, FAM81A, RTCA, DYSF, LOC105375924, AC064805.1, ENSG00000230612, CLDND2,
DNAJB8-AS1, SELENOOLP, FIRRM, NARF, FAM87A, ENSG00000196741, TAX1BP1-AS1, MYOZ1, SATB1, ESS2, PAN3, PIDD1, ZNF295-AS1, ENSG00000267653, FOXN4, ZC3H18, OCEL1, NAB1, KANK3, ENSG00000272741, ENSG00000258941, MATN1-AS1, PIF1, GFM2, PKP2,
TRAV18, CYREN, ENSG00000198211, RAB8A, SLC39A10, SYNE3, GTPBP2, HAUS2, NFYB, AC087280.2, DCAF8, IRF5, FOXD1, GEN1, MED18, ENSG00000250508, BOC, ANKS1A, THBS1, TRAJ13, RRP7BP, TTC39A-AS1, CLEC11A, SAP30L-AS1, AKR1C3,
CDC42EP2, ZDHHC6, RAB5B, KLF16, SIRT5, RLIG1, QNG1, LDLRAP1, AL138966.2, SNORA79B, ZEB2-AS1, VN1R12P, CHD1L, L2HGDH, BAG3, EHBP1L1, CENPI, ENSG00000279957, C16orf95-DT, CCL25, COG3, RAI14, SPG11, ENSG00000064489, NBPF9,
FKBP4, TRIM17, HOXC6, ENSG00000250115, AKAP8, USP22, HEATR4, PIERCE1, CCDC9B, RBMXL3, LEPROT, IFT38, TIMM17B, CLCN4, AC010201.1, A1BG-AS1, CELA2A, COTL1, LOC105371129, RAB3C, YWHAG, ENSG00000274347, MINCR, TAPT1-AS1, FAM216A,
ENSG00000264970, MED4, ENSG00000232879, ATF7, SEC61A2, FBLN7, ENSG00000230992, IFNL4P1, CLCN3P1, ENSG00000269139, HERC2P2, RORA-AS1, DIP2A, SHCBP1, FBXO25, BCRP3, TRIM52, BMP8A, AC009229.3, ENSG00000237620, ENSG00000227014, ENO1, AC100793.2, APELA, AMPD3,
CFAP54, AC009119.2, PEAK3, ZNF211, TIMMDC1, SMYD2, TRIM3, TMEM191B, BANP, GALNT16, AC083880.1, FLT4, PRRT1B, CSKMT, NPPB, ISG15, ZNF106, KISS1, ZKSCAN3, LAMB1, ZDHHC16, PARK7, CCHCR1, AC131212.1, SLC4A8,
SULT4A1, ENSG00000276528, EFEMP2, XIAP, SCP2, FCSK, MARS1, BARHL1, BAX, AL512408.1, PCDHGC3, LINC01145, ENSG00000267532, STOM, ENSG00000260498, ECT2, IFT122, GPC3, ENSG00000279988, ENSG00000227910, ENSG00000251445, INO80, PCBP4, TRBV6-7, INTS13,
CDKN2AIP, FAM185A, LIMK1, AZIN1, ENSG00000228848, RNU6-107P, ZNF426, ENSG00000279114, MSMB, ACTR6, TMEM14A, ZNF790, AC016831.1, CCDC137, APLF, NEUROG3, RNASE4, MMP11, LCK, ENSG00000254621, EPB41L1, FBXO4, PSMD3, CLEC3B, ENSG00000260123,
JSRP1, NOXA1, ADAMDEC1, RASGRP3, AL162253.1, ZBED4, TBX10, MEG3, ATP2C2, LINC01585, LINC02980, CAP1, MOB3B, BNIP3P11, PCBP3, AL021707.8, POLQ, CIB1, PGS1, LRRD1, TLL1, GRK5, AKT2, ENSG00000270299, ECRG4,
RPP40, LINC00951, RPL11, FOCAD, TSSC4, CNOT9, TRBV20-1, RPL21P43, RASGRP2, MCMBP, TMCC3, RPL21, AMOTL2, AL139384.2, AC023389.1, PLOD1, ENSG00000270316, SYNPO2L-AS1, GAL3ST1, LPXN, NCOA2, ENSG00000229694, ACRBP, KNL1, ENSG00000256007,
TMEM102, PDGFRL, ENSG00000276805, AC080078.1, ENSG00000224761, ENSG00000282527, STX18, ZBTB20, KLF4, DMAC2, HIPK1-AS1, UBE2F-SCLY, AHSA1, AC009522.1, IGLV7-43, CHILL1, SH3BGR, SIK3, MED12, PTOV1, DDAH2, EEA1, ENSG00000266445, SLFN12L, CCT2,
SETX, UBA3, AC010273.2, DHRS13, FAM204A, ZNF354B, BAG4, SMAD5, SPIN2B, DDX27, POLR2J4, ITCH, CYB561A3, DCTN2, RXFP1, ZNF668, SCN4B, ENSG00000223495, UBE2J2, MST1R, LINC02193, ENSG00000266904, AC084036.1, KCNA10, AC067930.1,
ZBTB1, KLHL29, ANKS1B, AC008063.2, CARMIL1, BPIFB1, GTPBP6, FRG1-DT, SHANK1, PANK1, HECTD3, DPYSL4, LINC00158, RPP21, HPS3, PMS2P4, ZNF41, ZNF280D, ATAT1, XXYLT1-AS1, PPL, PHF24, ZNF331, DTNB, HGD,
ATXN2-AS, JAKMIP2, KDM4A, AP005899.1, AL133240.1, GSTA4, ENSG00000261804, AC025580.3, ENSG00000272921, CAPS2, EXPH5, FAAP100, PPP2R3B, PSPH, PRSS12, IL10RB, AKAP11, COL4A3, CDK5P1, GRAMD4, FDFT1, CSNK2A1, SRP14, AC067750.1, C11orf58,
ENSG00000261614, LNC-RHL1, CYBC1, CIRBP, ENSG00000225712, RTBDN, SNORA17B, AP000347.2, ACACB, LOC124903784, HAUS8, LOC105378333, TRAJ22, PTPRK, ADK, NUDC, TEDC1, LINC02734, DEAF1, AP2B1, ENSG00000264404, C2orf68, LOC124900452, ENSG00000234816, ANG,
RB1-DT, ENSG00000226652, RNA5SP429, AC007991.3, ENSG00000232874, DMXL1, MAD2L1BP, SMCO4, GGTLC2, SGTB, ENSG00000258048, PARP12, PAXBP1-AS1, KEL, ENSG00000255872, APP, TVP23CP1, PRKAR2A-AS1, PHB1, CSNK1G2, ENSG00000278045, ENKD1, PGM3, HSD17B1-AS1, TMEM184B,
PRSS3, ENSG00000272657, TAF15, ENSG00000254638, SPHK2, ENSG00000230457, RASL11A, WNT7B, IGHV3-63, KDSR-DT, RBP4, THUMPD3, ZNF426-DT, MIR760, LINC02596, USP30, SCRT1, MIR767, DNAJC16, PYCARD, SUSD2, MMRN2, FN3KRP, MTG2, CDC37L1-DT,
PDGFA, IDH1-AS1, MTSS2, IL6R-AS1, INPP5B, SORBS2-AS1, GLI1, LINC03146, CDH2-AS1, HSD17B6, SNHG12, NSFL1C, ZNF436-AS1, RN7SL802P, MAT2A, ENSG00000256826, ENSG00000235369, AKAP1-DT, ENSG00000273269, SLC48A1, MOSPD2, NEU1, AC092468.1, ENSG00000253618, ZNF497,
BRINP2, ENSG00000267322, RAI1, RPL3P4, AC074032.1, AL359182.1, GFI1, EFCAB5, NUDT15, LINC02482, EYS, FRS3, ENSG00000271855, TTC39A, SLC2A14, TMEM267, OTUD1, SLC35A2, CIROZ, PDZD2, HNRNPC, EIF1B, RPL19, U62317.1, ARHGEF4-AS1,
NR1H2, BCAR3, SMAP1, TEX14BP, ARHGEF17-AS1, PRKCI, CREBL2, NOG, SACK1F, PPP1R3C, ZNF423, KIAA1549, RNA5SP146, ANO8, TSEN54, ANAPC10, STRN4, CRYGD, SERTAD3-AS1, ZSCAN16, TAF10, AL138831.2, FASTK, LOC100507250, LINC01664,
ENOX1, LOC646548, DNAJC27-AS1, ARHGAP30, ENSG00000256591, ZNF488, ENSG00000260944, ENSG00000279587, CEP131, ENSG00000227799, DENND2B, LINC01353, AC026316.2, ENSG00000231271, ENSG00000237174, STXBP1, SPAG1, TTC14, EPHA5, SPATA20, CAMSAP2, AC067852.3, ENSG00000224407, USP38-DT, MLLT10,
RPS2, RAP1GAP2, TMEM208, PDLIM2, TBCEL, NABP1, VIM-AS1, ENSG00000272980, ENSG00000268173, H4C1, CMPK2, KCNQ2, FAM86EP, MCM3AP, TTC24, LONRF3, FANCG, ANKRD40, SSX3, ENSG00000279584, CFLAR-AS1, SOCS2-AS1, FAF1, CD59, RAB11FIP5,
SEC23A-AS1, ENSG00000237004, MIR4487, ZC2HC1A, HOXA10, MNDA, PLEKHA8P1, LHX4, ENSG00000280400, ENSG00000254140, LCORL, AC008764.6, NUP35, PAPOLA, ZFP69B, GNA11, EXOC7, SCAF11, FAM135B, LINC00339, NFATC4, MIR23A, UGDH, PMVK, DPH6,
MAEA, NUAK1, RAPGEF4, NDUFB11, Y_RNA, LINC02174, RNVU1-2A, AC002310.2, NDUFAF4, MIEF2, SEPTIN7, C2orf42, ETS2, CHMP1B, ZCCHC9, ANAPC16, ENSG00000230866, FIGNL2, SACK1A-AS1, MT-ND5, E2F5, ENSG00000258352, ZNF566, LINC01654, RNU6-993P,
ZAR1L, COLEC10, LINC01359, NLRC5, NINJ2, KDM7A-DT, CCNJL, BSX, MIR4669, AMFR, ENSG00000260519, ENSG00000281760, G6PD, ENSG00000283233, EEF1A1P23, ZNF318, ZNF805, SPATA2L, ENSG00000267001, CCDC197, SLC25A26, CANX, LOC791091, TBX21, ABCA9,
PLPP6, MIR223HG, AC016994.1, ZNF223, ARF3, ARMC9, BCAP29, KATNBL1, ZNF580, EEF1GP3, ERCC3, FHIP1A, SRP14-DT, CPNE2, POT1, FTCD, RNU7-156P, ALG8, SH3BP2, AC092920.1, GCOM1, CPSF3, ENSG00000223965, ENSG00000246283, RAB20,
BX322234.2, NXN, LRRC49, RPL7P3, PCDHGA7, FOXP2, FAM86MP, AC105227.1, DENR, SLC38A12, SGK3, TPM2, CXCR3, ENSG00000267733, PPIL6, SNORA63, ACP6, NUBP1, LUC7L2, STARD4, ISG20L2, AL121904.1, SNHG28, AC069185.1, MIR6784,
ASB8, ADCY1, ZNF705A, LONRF2P1, ENSG00000199730, PROC, TCIRG1, ENSG00000253330, PRPF38A, UQCR10, KIFC3, ENSG00000282840, ENSG00000279430, TMEM50A, TTC17, FHIP2A, ENSG00000279219, AC044802.2, MRPS31P5, CPSF4L, MFSD12, PPP4R2, SMAD3-AS1, AMIGO1, TCTN1,
SAMM50, RBM15-AS1, WDCP, RNU6-9, TST, TENM3, TRPV4, UCN2, ST6GALNAC6, MIR1206, ATG12, NOC3L, NBPF26, ENSG00000273179, ZCCHC10, LOC102723324, NIPAL1, AC002456.1, ENSG00000248539, STX1A, ENSG00000245910, NEDD8, ABHD17B, TFAM, ALKBH1,
LINC01852, ASNSD1, CCAR2, UBE2Q2P6, KLHDC10, ATP6V1C1, ENSG00000279138, RETREG2, ENSG00000247735, AC027279.1, SRR, AKR7A2, EMILIN1, CCER2, ENSG00000276670, CRYGS, TXNDC17, THADA, GAPVD1, ENSG00000235159, AC011731.1, RGS1, RMRP, RNU6-8, ERO1A,
LVRN, AC016687.2, SCAP, EARS2, POLE, PKD1, CYP51A1, LOC124905134, ZBTB39, TRAP1, LGALS2, NCOR2, CAV2-DT, AKR1D1, ENSG00000258982, GPS2, LCA5L, ENSG00000273341, ERVK3-1, ZBED1, ZC3H7A, LINC01460, ENSG00000245958, DISP3, AK9,
PAK1, KAT5, TUBE1, TIMM44, DNAH2, MRPL13, YAE1, DOCK7, APBA3, H2AX, ASPNAT, NEIL3, ERMARD, RCOR3, ENSG00000171570, SLC2A4RG, TWF1, EBPL, USO1, TBP, RELN, SOX9-AS1, ENSG00000227038, ENSG00000256237, ENSG00000226859,
ENSG00000237947, OARD1, WDR59, TSPAN33, TMEM248, ATXN7, CPLX1, KIF25, RRN3P1, UCKL1, POLR2M, CCDC174, FOXN3-AS1, LOC105372430, LOC100130612, LOC388282, ENSG00000251535, AL158832.1, DHFR2, ENSG00000272662, LINC02133, EIF3B, AC005304.2, ENSG00000213701, COMMD5,
ENSG00000255958, MSL3, ESD, PTH2R, KLC2, MSH3, AL353152.1, NIFK, ZNF670-ZNF695, NUDT18, NHLRC4, SF3B4, NWD1, AC016405.1, AL049651.2, HTR7, SEMA4A, TBC1D3P1, IFI16, ENSG00000225880, GPR17, AP000894.4, JAKMIP1, CNOT6L, CSTP2,
SDF4, ENSG00000269153, TMEM44, RTN4IP1, NCOA7, RNA5SP187, RRS1, RNA5SP184, RAB3A, CEP250, LOC105375903, SMAP2, MANEA, LOC102723701, NPHP4, SNHG8, INKA2-AS1, CIAO3, CST3, DERL1, TTLL13, ENSG00000238166, MIR27B, MXI1, AF213884.3,
BRCA1, ENSG00000267097, NCBP3, NCALD, ENSG00000237025, RCC2, ARF1, ZNF85, IGSF11, NEMP2-DT, ENSG00000233672, WWTR1-AS1, ZNF576, MYBBP1A, MIPEPP3, GPR141, ENSG00000246203, RABGEF1, ROR2, RNU6-263P, CPT2, LGMN, RBM27-POU4F3, XPNPEP1, RIPPLY1,
ATP6AP1, MAF, HLA-DMA, RPS13, SURF1, CHUK, YPEL2, GALE, CREB5, INPP4B, CEACAM1, RNF31, ENSG00000279752, CMTR2, KCTD18, ENSG00000233797, RTF2, ENSG00000220734, WDR12, MIR1249, ZC3HC1, PLEKHG3, OTUD6B, HNRNPF, ATP2B1,
HYI, ARMC8, SORBS2, ZNF236-DT, CNOT8, DNAL1, QTGAL, TMEM97, SACM1L, RPGRIP1, CNOT4, PRPF40A, FBXO15, CCL1, CSK, MIR4502, USP35, CNTNAP5-DT, AC122688.2, ARMCX5-GPRASP2, MAGIX, PPM1G, WIZ, PAPSS2, AL392172.1,
RPS27A, PPARG, FGFR3, ENSG00000245750, SH3RF2, TYMS, NELFCD, POLR1C, PI4K2A, MIR5188, ZNF665, GLRA3, RNU6-1306P, TAS1R1, ENSG00000237854, CD300C, S1PR2, LOC124901861, ENSG00000246877, ENSG00000255507, ADGRL3, TMA16, RCBTB2, TMEM161A, ENSG00000235685,
HIPK1, ENSG00000241146, FSAF1, TSPYL2, MRTFA, VMA21, ENSG00000256847, ZNRF3, MCCC1, LUZP1, DDX21, PRR15L, AJUBA, VPS33A, KTN1, F2RL1, HHIPL2, LCNL1, LAS1L, MTND6P15, ENSG00000261884, ENSG00000249740, ROBO3, AC010271.2, AL139035.1,
CAPN12, TM7SF3, NBR2, STT3A-AS1, AC023078.1, LINC02425, ENSG00000275646, CCDC28A-AS1, LINC00626, GUCD1, RETREG3, PDPR, ABCB8, FBXO11, PRDM6, DNM1L, UBE3A, PCED1B-AS1, RCCD1, ENSG00000280135, AC009086.2, FRG1, FAM151A, IGDCC4, RPS26P9,
ENSG00000273724, CEP350, MIR4257, ODAD3, UBP1, KLHL11, PCGF1, PRDX6, SSU72, SUB1, DOCK6, PARAIL, POGZ, AC016738.1, RAD23BP1, VTRNA1-3, MSMO1, ENSG00000233405, RPS20P17, CRKL, NNT, ARLNC1, BCAS1, ENSG00000226580, CEP128,
CNIH4, ANAPC2, ATP1B3, KCTD21, USP28, CAPSL, DCP1A, PPP4R3A, SPINK4, DHRS4, INTS12, CASP5, TERC, NKX3-2, ENSG00000183586, AC132872.1, BAG1, SCAND3, KRT2, ERLIN1, FAM111B, SH2D2A, TFEB, TMSB10, HRH3,
KCTD17, SNX22, MYO1A, CCDC162P, FAM171A2, SYNCRIP, ARSK, TTC23, ENSG00000232412, SNORA84, ENSG00000224555, CALB2, ZNF143-AS1, CCDC157, ECE1, TRPS1, CEP72, ENSG00000255432, ENSG00000257341, MIR7-3HG, TIGD4, PSD3-AS1, TMX3, UHMK1, BICRA-AS2,
ZNF559, SLC35E1, VAMP1, TGFB1, LOC730098, NCDN, RUFY4, STPG3-AS1, RHOJ, SACK1H, CATSPERD, AL365436.2, ENSG00000271616, AC093072.1, ST6GAL1, ZBTB14, TUFM, RAD54L, RPL7AP44, A2M-AS1, GCH1, CSE1L-DT, METTL13, AC114956.1, HRC,
FCRL1, DPY19L2, PWWP2A, JPH2, CRHBP, SFXN5, FTO, SKP2, POC1B-GALNT4, ENSG00000253186, STPG2, NET1, HMGA2-AS1, KU-MEL-3, ENSG00000236420, SPTSSA, CTNNBL1, NRXN1, PNMA8B, ENSG00000282033, AL590787.1, AC087292.1, EYA2, ENSG00000273154, PCDH10,
MME, RAB14, STPG4, MKS1, ENSG00000269388, KCNAB3, CD63, RALY, KCND3, RARG, ENSG00000279164, USP4, SEC14L5, EGLN2, NSUN2, ENSG00000253702, AC090589.2, AL139420.2, NOXO1, CEP104, THOC3, ELL3, ENSG00000257271, AURKAIP1, ZNF362,
RN7SL832P, EPN2, ZNF8-ERVK3-1, SPINK2, AC106871.1, RPS6, FMR1, AIM2, RNF14, PCYT2, SGO2, AC233280.1, STK4, SLC22A23, C14orf132, STBD1, AC002368.1, ENSG00000231304, AC023790.2, LOC124900275, PSMD12, LOC101927344, MRGPRX2, TMEM150A, AKAP13,
ACVR2A, IRX3, LYPD6B, MAZ, GRPEL1, NHSL1, ENSG00000144785, KLHL35, EFNB1, LIX1L-AS1, AGRN, LYPD3, DHX36, ENSG00000234685, GNLY, FEM1C, USP34-DT, DUSP11, AC012501.2, TMEM164, LCAT, ALS2, ENSG00000232698, HPS5, MUTYH,
MAPK10, GCSAM, TTC21B, ZNF212, SS18, AC025465.4, PIBF1, BCL11B, POFUT1, ENSG00000274760, ACSS1, TACC2, SECTM1, PDS5B, SOBP, ASXL2, MS4A1, AL158071.4, FRMD8, ACTR3B, AC007100.1, TMEM50B, DEPDC4, GOT1-DT, WDR38,
SAP30BP, EFL1, PDE3B, SPACA5, ZMYM3, GET1, CATSPER1, ENSG00000254973, PNMA8C, SIRPB1, LOC105372424, ENSG00000246323, AC090912.1, IFT43, ENSG00000218198, VPS53, ENSG00000272888, RN7SKP116, C1orf21, MIR6813, LBR, IGLV3-7, RNVU1-2, ENSG00000267750, ENSG00000280187,
SERINC2, PRR14L, UBTF, RASSF4, ENSG00000186301, ENSG00000258325, WASHC5, HSPB8, FES, RN7SL738P, RAB3B, AC105265.3, SERAC1, SPEN, HCFC2, RPS17P7, FARS2-AS2, AC022182.1, PPAT, SNX30-DT, SULT1A2, MKLN1-AS, RPL26L1, SCN9A, TDRD7,
PTGES2, HSDL1, RPL13P5, FYB1, PPFIBP2, PRPF4, KIF7, CT66, SLC5A4, SYF2, ENSG00000282682, GABRE, PSMB5, XNDC1N, COA1, U2SURP-AS1, SPAG7, TAL1, PML, PYURF, ZNF687-AS1, FBXL19-AS1, RPS18, ENSG00000226942, INSIG2,
VSIG10L, AC005288.1, ZNF181, ARMC1, UGT1A7, ZNF350, AC135782.2, TRUB2, ENSG00000259784, ZNF254, CLVS1, HAPLN1, STRIP2, PSMD7, TK1, PTPRG-AS1, ENSG00000256637, TAF9B, SNX8, FAM8A1, PRKCQ, TUBA8, CCDC24, TMTC4, LINC02453,
YAF2, METTL16, ENSG00000253553, IFT172, METRNL, PCGF6, ENSG00000266950, GSN-AS1, MBD3, ENSG00000198857, ENSG00000232532, NOL6, ARID2, MEX3C, KCNAB2, NME9, AKAP6, FLOT1, CTHRC1, DERA, DEFB132, DUSP22, BNIP3P39, AC010266.1, WHSC1L2P,
GLRA1, MLXIPL, TMEM263-DT, FAM184A, PEAK1, RNU4-38P, M6PR, ENSG00000262099, NCK1-DT, LINC02579, SFTPA1, ENSG00000257360, ENSG00000215878, MMP2, CDK9, ZNF564, ANXA2, RAB13, BRINP3, SPATS1, SFN, AC016383.1, AC092120.1, PKIB, SYNGR3,
PRCD, LINC01972, TMEM144, COG1, ENSG00000243501, NFIB, ENSG00000277460, EHHADH, YBX2, UROS, MIR6070, RNF39, ANKEF1, GRIK2, ZNF768, PDE7B, MATCAP1, DACH1, AC090155.1, AC011479.2, CCSER1, ENSG00000237092, PHF19, ENSG00000280232, YTHDC1,
GPR27, RPL10P15, SLC6A6, C5AR1, NEO1, MHENCR, ENTPD1-AS1, MIR550A3, INKA1, LOC101927237, POLR2E, ZEB2, MACF1, AC010761.5, ENSG00000229559, PANK3, ENSG00000257599, NOP2, TEX14, MRPL43, MAST3, ENSG00000214772, TBC1D17, CHRNB2, FAM21EP,
SLC22A11, FOXRED1, RRP36, ENSG00000265888, FBXO3, BCL9L, ZNF740, CERK, NR3C2, SURF4, ZNF610, ENSG00000235386, PM20D1, AC134043.2, LINC01563, GEMIN5, DPEP1, PXMP2, RNU6-1216P, CLP1, CENATAC, ENSG00000258017, STX6, KIAA0753, H2AZ2-DT,
TMEM254, TNFRSF12A, THAP8, USP12, ENSG00000272459, ENSG00000257818, NFKBIL1, GABARAP, TIMM23, SPIB, HSD11B1-AS1, LIFR-AS1, TIAL1, SCOC, LILRA4, ENSG00000231398, TMEM258, DSC2, TSPAN2, MALSU1, AL391069.3, CEBPZ, LEMD3, AL691403.2, SLC30A6-DT,
PELP1-DT, PPP1R35, ZNRF3-AS1, LAMB4, TGFB2, CEP43, LOC105370969, C8orf82, TMUB2, XKR5, ENSG00000111780, EHMT1, ENSG00000277583, EPB41L3, UTS2R, MAP3K10, FAM170B-AS1, GMNN, ANKRD11-AS2, D2HGDH, ENSG00000280129, LOC124906209, ENSG00000229594, TRPM3, ZNF217,
ATP8B1, LINC01259, C3orf38, ENSG00000255725, MAN2B2, TRAPPC8, RPS20P25, RN7SKP44, ARPC1A, OBSCN-AS1, CFAP210, LIN52, CD9, DGUOK, SPRYD7, CXADR, PUSL1, PARD6A, ZNF487, RAET1E-AS1, CEMIP, MIR4437, LDHD, PPP1R16A, RNH1,
CMTM3, RRAGD, ANKRD42-DT, MLEC, CALR3, MED21, MCAM, HAVCR1P1, AL449423.1, TYSND1, RNF19A, ENSG00000246889, RRP15, ENSG00000280299, TSEN34, GMPPB, MPIG6B, HEG1, TRIM38, NUDT16L1, DOCK7-DT, NXPE2, TMEM272, CDADC1, CIBAR1-DT,
BCKDHB, ZFP28, DNPH1, CHTF18, TFAP2E, DENND1B, TCAF1, BOP1, SLC25A39, TRIM6, LINC01495, SYT5, ZSWIM7, AC084756.1, HMGN4, BCOR, GLYATL3, FAM13C, ZNF836, SEPTIN7P13, SACK1D, SLC25A28, E2F8, ETV2, SLTM,
CACNA2D2, ENSG00000252461, ENSG00000218996, DUSP18, SP3, GPBP1, TASOR, ZNF567, DENND2D, MIMS1, UQCRC1, LIPT1, HAUS5, AP000356.1, MXD3, ENSG00000217862, CLU, ZNF818P, EPAS1, DLGAP1-AS3, AC087239.1, ENSG00000268230, PRR15, TMEM87A, MGAT3,
HS2ST1, NAA20, GRAP2, PURPL, ILDR2, PEX3, C3AR1, CCDC159, MALRD1-AS1, ENSG00000269921, MORN4, ZNF581, ACAT1, PARVG, LINC00445, TOMM40, ARID1A, RN7SL395P, GREM2, ARHGEF3, COLGALT1, S100A8, LINC00477, ENSG00000205794, MIR6075,
COL1A1, PCGF2, AC244250.1, USP48, LINC02288, RNU6-220P, SRGAP1, PLCXD1, AL031600.3, RAB11A, POLI, RPL5P11, RIPOR2, TBL1XR1, ILF2, HPS4, PSMC3IP, DDX42, FAM43A, KANSL2, WDR41, PSIP1, LONRF1, CDC14A, MEIS2,
FOXQ1, LOC124903031, TRCR1, PFDN6, KLF13, LOC100288416, ST6GAL2, DLD, NRAD1, BMS1P4, ENSG00000159239, HEATR1, R3HDM2, RNASE13, ENSG00000278966, ZNF24, MIRLET7IHG, C18orf32, LOC124903567, SOX8, ENSG00000256632, LINC02280, LINC01970, GLP2R, RNF224,
FBXL13, CACNA1D, NRP2, DEF6, CUTC, ENSG00000277544, STAT1, PPP2R3C, PYCR3, JPH4, PRRC2A, ZDHHC8, RNF25, TCP11L1, TEDC2-AS1, ARPC5L, KLHL7, CAST, RRP12, PELATON, ZNF496, USP41P, LINC02249, MARCHF2, CCDC30,
SLIT2, LRP4-AS1, TECPR1, ENSG00000256982, B4GAT1-DT, R3HDM2-DT, CD36, ENSG00000254027, ATP8A1, ARK2N, KRT86, TRIM14, RBM23, AC140658.2, LINC01681, MACROD2, ITFG2-AS1, SPHK1, AL590666.3, GFI1B, ENSG00000227702, PPP2R5D, AC015795.1, LCT-AS1, CD34,
AL391863.2, KLHDC2, DPP10, NT5DC4, AC006581.1, NOD2, CCL27, TMEM47, ENSG00000267022, MCL1, ENSG00000272677, PSMC4, EVI2B, ZNF418, ENSG00000272994, NOC2LP1, ARHGAP15, AC006111.1, PIK3C2A, DDI2, AANAT, TINCR, TNIP1, DNAH11, DENND4B,
PRPSAP1, ENSG00000273047, FBXO45, CGAS, NME2, HILPDA-AS1, H2AJ, AL360181.2, PLA2G4B, CNOT1, NDUFS2, H2AC16, ENSG00000275206, ENOSF1, RAB6C, PHF21A, ZNF606-AS1, TMEM132A, RNU6ATAC12P, GPC1, NAGPA, NUF2, DAGLB, ARCN1, DPF1,
CAPS, KCNH2, MECP2, ENSG00000274874, LRRC58, RXRG, NAA10, ENSG00000225975, AC009087.1, MIR5582, PUM2, LOC124902629, KDM4C, SEMA4B, PHF12, ZFPL1, TMEM101, TIMM23B, ENSG00000233117, ZNF431, AC027287.2, GLUD1P3, MS4A5, SAMD12, AC027682.3,
AMMECR1, OR10T2, MRPS9-AS1, EXOG, ST3GAL3, FOCAD-AS1, AP2A2, DNAJA1, ZIC2, DRAM2, RACGAP1, GTF2F2, AL390816.1, ALDOA, PERM1, RAB30, PEBP1, LINC01264, MON1A, FCRLB, PRKAR2A, UPF3A, PDCD6IPP2, RAE1, ANKLE2,
DPP7, TRIP4, DGCR6L, RIOK1, SASH1, ANKRD26, AC022098.2, LINC01198, LRRCC1, UBE2O, ANXA2R, RALGAPA2, POMZP3, RAD51AP2, NBR1, HOXD13, ENSG00000278013, ERI1, AC068898.2, EMP3, CTR9, HBEGF, KLRD1, KLHDC4, HDAC11,
CHIC2, GOLM2, TLN2, AC010735.2, MOSPD1, MTUS1-DT, ENSG00000255663, AC004771.4, ENSG00000228956, ALOX5, FAM131B-AS2, GSK3B, ENSG00000280817, CENPU, ENSG00000261730, ELSPBP1, LOC105377438, ANO6, AC025031.4, ENSG00000248993, BCL2L11, ADAM10, CYTH1P1, OXCT1, MAP3K9-DT,
MSRA, THOC7, RN7SKP15, AC008060.2, TYW1, TNS3, GIT1, ENSG00000280217, AC108727.2, ALG10B, PRMT2, TRMT112, ENSG00000215785, LETM1, ABCC5, ENSG00000242162, ISCU, AL138963.1, RRM1, ZNF783, LOC107984948, GRM8, HYAL3, ENSG00000234283, UQCC3,
ENSG00000158169, ZNF506, WDR75, OR5A2, ENAH, ZNF837, CCDC14, HABP4, NPAS1, KCNJ15, PLAC1, AP003059.2, LOC100128079, SUGT1, ZDHHC12, IER3IP1, LINC01149, PUF60, CLOCK, DMAP1, AC016773.1, ACVR2B-AS1, TRBV6-6, KMT5B, GBP3,
ENSG00000223768, ITGA5, AC009133.2, KAT6A, AGPAT2, LOC105375635, FBLL1, CHD4, PLSCR4, WASF1, GSTA3, UBE2I, TRMU, FAM86B3P, CCDC15, LOC105370781, SFXN3, COX7CP3, GTPBP1, CLEC12A, SSRP1, TGDS, ITSN2, KLRG1, CDK11A,
MMP9, PFKFB3-AS1, NEBL, FKBP10, ZFYVE28, KCNQ1OT1, DIMT1P1, BTBD6, ENSG00000226239, UGGT1, SYNGR1, STARD3NL, EXOSC3, HSP90B1, XRCC1, MIR4477A, ENSG00000233975, SPC24, KPNB1-DT, CYBRD1, AP1G1, RIPOR3, AP001020.1, DLG1, TERF2,
RERE, CD99, HEATR5A, LUC7L3, ENSG00000261727, TRIM7, ANKRD13B, ENSG00000228015, AL357552.2, HIF1AN, SLCO4A1, MRPS31P1, RPL28P5, CAB39, ENSG00000250256, RIBC1, ALKBH2, CDK20, RNASE11, ZBED3-AS1, ORC3, AC099518.6, AC135803.1, ANKRD53, KATNB1,
TEX2, ENSG00000279879, CNTD1, LINC02202, LINC02723, PPP1R11, OXSR1, SPOCD1, UNKL-AS1, ENSG00000270604, HUS1, MOV10L1, TTC6, ARHGAP32, CBR4, USP53, ENSG00000263063, COX6CP15, YBX3, IQGAP1, RNF215, SPIN1, AC012307.1, RPS3A, CDC34,
ZPBP, TRIM69, ENSG00000226435, PSPC1, DACT1, SNRPB2, TLE6, ENSG00000260170, TEKT5, RPS29, AC139491.3, SANBR, MFGE8, TSNAX-DT, PHYH, UTS2B, THOC2, KDELR2, HLCS, ENSG00000281527, ATAD2B, PGD, CDK8, ENSG00000278324, CEP112,
LINC03011, PGDP1, TMEM39A, PTPRA, CNTRL, RPS6KB1, AADAT, ENSG00000249334, MOB3C, CELF6, IFFO1, SNTG2, ENSG00000251026, SYBU, SEMA3G, EML1, HAUS3, FANCB, NLGN4X, FGF14, SLC35A3, CFAP298-TCP10L, RNU4-17P, N4BP2, COL21A1,
NECTIN4, CLDN2, ENPEP, RPL18A, KIF18A, SLC1A5, AC239799.1, AL355076.2, LINC01833, EIF4G1, AHRR, MYO15B, AC068790.6, AL122125.1, RAC3, SNX29P2, ANKRD36BP2, ACOT13, PRSS27, B3GAT3, BTBD3, ADAM8, MIR365A, MIR1272, TRIM2,
AC012615.2, MED27, MFNG, VPS4B, ADA2, MIF4GD, HELQ, SNED1, HINT1, CFB, RNA5SP432, CLEC2D, ARFGAP1, GAS5, UBE2F, HEXB, KAZN, ZNF300, AC117383.1, GZMK, MRPL46, RBM43, CYSLTR2, WASL-DT, ENSG00000260908,
MIR3189, NAA50, MEX3A, AC020922.4, PDXDC2P-NPIPB14P, LINC01276, TMA7B, TMEM161B-DT, LINC01159, CLEC4A, AFG1L, TPD52L2, TCEA3, LOC101927839, GLDC, ZNF264, NALCN-AS1, NUFIP1, YIPF4, SLC38A6, MIR532, ENSG00000251604, GRIN2A, SAMD4B, ARB2A,
ANKMY1, FOXP1, KCNK13, ZNF276, AC091132.2, OLFM2, RWDD2B, TMEM52, SLITRK5, TXNL4A, COX6B2, AC145124.1, SPG21, TOR1B, NEK6, ENSG00000260395, SRC, ENSG00000283155, ATP5MC1, CCDC191, MIR618, MIR203A, ENSG00000273046, AC002480.4, GATC,
ENSG00000234388, PABIR2, ZNF845, XTBD1, PRPH, ZNF16, ENSG00000267986, BKGD, SRRD, COL9A2, BIRC3, DLX4, ZSWIM1, CCL4L2, COL4A2-AS2, MFSD1, CCDC7, MALRD1, MSLNL, RPS26, RPS6P14, CRELD1, TMEM263, RYK, ADAMTS16,
TM4SF19-AS1, NTNG1, PHKB, LOC105369885, ME2, ENSG00000133808, TARS1, ENSG00000228404, LOC101929297, ENSG00000279840, SPEF2, GNB1L, EIF2B1, STYK1, LINC01337, ZNF609, DDX6, SNX31, ENSG00000230434, GPD2, TAF13, MIR875, FREM1, P4HB, SPICP4,
DVL1, CPSF2, TM2D2, SOX13, SLC35E4, ENSG00000230091, ENSG00000254286, MCM8, PPP2R2C, ENSG00000260007, AP003068.1, AL157762.1, ENSG00000279791, NAALADL2, NPPA-AS1, ADAM33, HMGB4, HYAL2, SAMSN1, GADD45B, LINC01800, TRMT9B, AC015712.4, ATF7IP2, LINC00427,
SLC25A30, ENSG00000233547, ZNF182, ZNF281, ACTA2-AS1, ETV1, ENSG00000105889, ARMC6, CXCL16, NUP205, CXorf65, ENSG00000230185, TDRKH, PARP1, OTUD4, MYL5, ENSG00000063587, MAGOH, AL713923.1, BPIFA1, H2BC3, EPM2AIP1, ACAD9, MIR27A, BSCL2,
ENSG00000265818, RABGGTB, RPL21P126, KRT10-AS1, SLC26A4, NT5C2, PDK4, ENSG00000179082, ENSG00000259316, AC112236.2, PORCN, SIRT1, AC140118.1, TBC1D14, SLC30A6, CRTAP, FADS3, ENSG00000219619, AGPS, H2AC6, CD96, ENSG00000270330, UGDH-AS1, ATP5F1D, CAMK1D,
ENSG00000255427, ENSG00000279972, ZNF56P, RC3H1, MIR188, FAM219B, ZNF438, RNF139, STXBP3, KAT14, AC243960.3, SMCR8, AC010319.3, IL5RA, IBA57, RNU4-63P, ENSG00000246250, FBXO48, FAM135A, RN7SL473P, MAP4, LAMA5-AS1, NEMP2, PRR5L, MIR3174,
FOXK1, REXO1, STK11IP, CEP78, ERBB3, MAS1, AC241644.3, PTPN22, MATK, OFD1, CCL24, AP001269.4, IFT25, NOP53, MIR1260A, AC099063.1, LAMP1, ENSG00000225969, CDCA4, NT5C3B, SSX13P, PADI4, SEC31A, PKDCC, ENSG00000215811,
TBC1D8, GPR161, FZD7, ANKRD50, UBQLN1-AS1, PMPCA, KCTD4, SETDB1, DIDO1, ENSG00000251161, CCS, CCDC88C, FALEC, AC104532.2, ENSG00000254554, RNU6-1065P, EFCAB14, EOLA2, ENSG00000257155, HMGXB3, VASH2, ENSG00000214759, NYAP1, LACTB2, ATXN3L,
TTYH1, PPM1H, L3MBTL1, GPX2, TRIB1, CCR1, ENSG00000169662, UQCR11, ATP2B1-AS1, MIR548I4, KPNA1, PKM, COL28A1, PDAP1, RGL4, DNAJB2, GPR183, DPM1, WASF3, KIAA2013P1, AC073957.1, GINS4, HPX, ENSG00000244036, ARSL,
AC124283.1, GPHRB, STRN3, EPHA5-AS1, PRSS2, AGPAT3, NXNL2, STXBP5, TRPC7, NACA2, LTBR, C6orf89, MTNAP1, CRISPLD2, MPPE1, C3orf86P, STARD3, MICAL1, ENSG00000279605, COXFA4, ENSG00000281873, GUF1, APOO, MAST4, PHACTR1,
E2F7, CCDC154, ENSG00000269038, PRSS55, CTU2, OR1S2, MSI2, ZSWIM4, TRAPPC14, PRMT5, NDUFC1, FOLR1, AC009961.1, ZHX1-C8orf76, TMED7-TICAM2, LINC02171, TIA1, DALRD3, KRT4, CLUHP5, TSSK6, ACSS3, DXO, ATP8B4, LPCAT1,
LOC124904917, IGLV4-69, CALCOCO1, PSMB7, KICS2, VWA8-AS1, AC233992.3, DNAJC21, CBFA2T3, KSR1, CDC20, LINC01485, AC025773.1, SLC9A7P1, CSGALNACT2, RBM45, ADGRB3, TIPARP, SETD1B, PDCD2, TMEM274P, ENSG00000164053, SSBP3, NOD1, CHD7,
TMEM62, AC134682.1, AL513412.1, H2AC25, ENSG00000236352, TBC1D10A, ENSG00000201533, AC243585.2, ENSG00000268061, ZNF449, SCAMP1, FBP1, SCAF1, LINC02909, MBNL1, RABEP2, TUSC2, STAP1, ACTR5, FBXO34-AS1, MIF, LHFPL6, SNORA21, SNRPD1, LNC-LBCS,
KIF2C, CLEC14A, TMEM38B, LILRP2, GRK2, EYA4, MIR4479, PEX13, ENSG00000232788, ROCK2, SLFN5, RTN4RL2, AC011498.1, ENSG00000263045, ZNF252P, ADGRG6, ERCC6L2, GCNT1, COX7A2L, AL590867.1, SNORC, AP001107.5, ENSG00000230980, KCTD13, ULBP3,
ENSG00000249057, NEMF, MON1B, LOC101927822, SENP3, ENSG00000260537, RN7SL736P, CDKN2C, AC104063.1, VCF1, NIBAN3, CASP14, VCPIP1, MYCN, STMP1, GNG12-AS1, RBM12, RNF5, ATP23, LRP5L, ENSG00000248275, OTULIN-DT, LUC7L, DGKA, HARS2

Factor: RUNX2 (RUNX family transcription factor 2)
